microRNA set: NONHSAG038230
Species: Homo sapiens
Database: miEAA, NPInter mature

microRNAs (4):
hsa-miR-129-5p hsa-miR-28-3p hsa-miR-299-3p hsa-miR-450a-1-3p
